Gene set: chromosome segregation
Species: Homo sapiens
Database: Harmonizome dataset GO Biological Process Annotations 2015
Description: The process in which genetic material, in the form of chromosomes, is organized into specific structures and then physically separated and apportioned to two or more sets. In eukaryotes, chromosome segregation begins with the condensation of chromosomes, includes chromosome separation, and ends when chromosomes have completed movement to the spindle poles. (Gene Ontology, GO_0007059)
Link: http://amigo.geneontology.org/amigo/term/GO:0007059
Set type: biological process

Genes (89):
- ARL8A (ARF like GTPase 8A)
- ARL8B (ARF like GTPase 8B)
- BIRC5 (baculoviral IAP repeat containing 5)
- BRCA1 (BRCA1 DNA repair associated)
- BRD4 (bromodomain containing 4)
- BUB1 (BUB1 mitotic checkpoint serine/threonine kinase)
- BUB3 (BUB3 mitotic checkpoint protein)
- CDCA2 (cell division cycle associated 2)
- CDK5RAP2 (CDK5 regulatory subunit associated protein 2)
- CENPC (centromere protein C)
- CENPE (centromere protein E)
- CENPF (centromere protein F)
- CENPN (centromere protein N)
- CENPT (centromere protein T)
- CENPW (centromere protein W)
- CIAO1 (cytosolic iron-sulfur assembly component 1)
- CIAO2A (cytosolic iron-sulfur assembly component 2A)
- CIAO2B (cytosolic iron-sulfur assembly component 2B)
- CIT (citron rho-interacting serine/threonine kinase)
- CTCF (CCCTC-binding factor)
- DDX3X (DEAD-box helicase 3 X-linked)
- DSN1 (DSN1 component of MIS12 kinetochore complex)
- ERCC2 (ERCC excision repair 2, TFIIH core complex helicase subunit)
- ESCO2 (establishment of sister chromatid cohesion N-acetyltransferase 2)
- ESPL1 (extra spindle pole bodies like 1, separase)
- HJURP (Holliday junction recognition protein)
- INCENP (inner centromere protein)
- INO80 (INO80 complex ATPase subunit)
- KIF11 (kinesin family member 11)
- KIF18B (kinesin family member 18B)
- KIF25 (kinesin family member 25)
- KIFC1 (kinesin family member C1)
- KLHL22 (kelch like family member 22)
- KNSTRN (kinetochore localized astrin (SPAG5) binding protein)
- LATS1 (large tumor suppressor kinase 1)
- M1AP (meiosis 1 associated protein)
- MAD2L1 (mitotic arrest deficient 2 like 1)
- MIS12 (MIS12 kinetochore complex component)
- MIS18A (MIS18 kinetochore protein A)
- MLH1 (mutL homolog 1)
- MMS19 (MMS19 cytosolic iron-sulfur assembly component)
- MSH4 (mutS homolog 4)
- MSH5 (mutS homolog 5)
- NAA60 (N-alpha-acetyltransferase 60, NatF catalytic subunit)
- NDC80 (NDC80 kinetochore complex component)
- NDE1 (nudE neurodevelopment protein 1)
- NDEL1 (nudE neurodevelopment protein 1 like 1)
- NEK2 (NIMA related kinase 2)
- NEK6 (NIMA related kinase 6)
- NSL1 (NSL1 component of MIS12 kinetochore complex)
- NTMT1 (N-terminal Xaa-Pro-Lys N-methyltransferase 1)
- NUF2 (NUF2 component of NDC80 kinetochore complex)
- NUP37 (nucleoporin 37)
- NUP43 (nucleoporin 43)
- NUSAP1 (nucleolar and spindle associated protein 1)
- PHF13 (PHD finger protein 13)
- PLK1 (polo like kinase 1)
- PPP1R7 (protein phosphatase 1 regulatory subunit 7)
- PPP2R1A (protein phosphatase 2 scaffold subunit Aalpha)
- PTTG1 (PTTG1 regulator of sister chromatid separation, securin)
- RAD21 (RAD21 cohesin complex component)
- RCC1 (regulator of chromosome condensation 1)
- RGS14 (regulator of G protein signaling 14)
- RIOK3 (RIO kinase 3)
- SETDB2 (SET domain bifurcated histone lysine methyltransferase 2)
- SGO1 (shugoshin 1)
- SKA1 (spindle and kinetochore associated complex subunit 1)
- SKA2 (spindle and kinetochore associated complex subunit 2)
- SKA3 (spindle and kinetochore associated complex subunit 3)
- SLC25A5 (solute carrier family 25 member 5)
- SMC1A (structural maintenance of chromosomes 1A)
- SMC2 (structural maintenance of chromosomes 2)
- SMC4 (structural maintenance of chromosomes 4)
- SPAG5 (sperm associated antigen 5)
- SPC25 (SPC25 component of NDC80 kinetochore complex)
- SRPK1 (SRSF protein kinase 1)
- STAG1 (STAG1 cohesin complex component)
- TEX11 (testis expressed 11)
- TLK2 (tousled like kinase 2)
- TOP1 (DNA topoisomerase I)
- TOP1MT (DNA topoisomerase I mitochondrial)
- TOP2A (DNA topoisomerase II alpha)
- TOP2B (DNA topoisomerase II beta)
- TOP3B (DNA topoisomerase III beta)
- UBE2I (ubiquitin conjugating enzyme E2 I)
- USP9X (ubiquitin specific peptidase 9 X-linked)
- ZNF207 (zinc finger protein 207)
- ZW10 (zw10 kinetochore protein)
- ZWINT (ZW10 interacting kinetochore protein)
